Disease: myoclonus, familial, 1
Species: Homo sapiens
Database: GenCC gene-disease validity submissions
Identifier: MONDO:0100093

Genes (1):
- NOL3 (nucleolar protein 3): limited (autosomal dominant, Ambry Genetics); limited (autosomal dominant, Labcorp Genetics (formerly Invitae)) PMID:22926851 PMID:25138476; limited (autosomal dominant, PanelApp Australia) PMID:22926851
